Organism: Homo sapiens
Source: miEAA, GO Annotations indirect mature

microRNAs (117):
- hsa-miR-103a-3p
- hsa-miR-107
- hsa-miR-1205
- hsa-miR-1228-3p
- hsa-miR-1245b-3p
- hsa-miR-1250-3p
- hsa-miR-1253
- hsa-miR-1275
- hsa-miR-1276
- hsa-miR-1286
- hsa-miR-1288-3p
- hsa-miR-1289
- hsa-miR-133a-3p
- hsa-miR-133b
- hsa-miR-142-3p
- hsa-miR-153-5p
- hsa-miR-15a-5p
- hsa-miR-15b-5p
- hsa-miR-16-5p
- hsa-miR-1827
- hsa-miR-186-3p
- hsa-miR-186-5p
- hsa-miR-1910-3p
- hsa-miR-192-5p
- hsa-miR-195-5p
- hsa-miR-198
- hsa-miR-205-5p
- hsa-miR-2113
- hsa-miR-2467-3p
- hsa-miR-28-5p
- hsa-miR-30a-3p
- hsa-miR-30d-3p
- hsa-miR-30e-3p
- hsa-miR-3139
- hsa-miR-32-3p
- hsa-miR-32-5p
- hsa-miR-324-5p
- hsa-miR-328-3p
- hsa-miR-330-3p
- hsa-miR-335-5p
- hsa-miR-33a-5p
- hsa-miR-33b-5p
- hsa-miR-34a-5p
- hsa-miR-34b-3p
- hsa-miR-3620-3p
- hsa-miR-3657
- hsa-miR-377-5p
- hsa-miR-3942-3p
- hsa-miR-424-5p
- hsa-miR-4257
- hsa-miR-4267
- hsa-miR-4281
- hsa-miR-4310
- hsa-miR-4311
- hsa-miR-4418
- hsa-miR-4426
- hsa-miR-4434
- hsa-miR-4446-3p
- hsa-miR-4464
- hsa-miR-4492
- hsa-miR-4498
- hsa-miR-4505
- hsa-miR-4516
- hsa-miR-4525
- hsa-miR-4537
- hsa-miR-455-3p
- hsa-miR-4647
- hsa-miR-4662b
- hsa-miR-4665-5p
- hsa-miR-4669
- hsa-miR-4699-3p
- hsa-miR-4722-5p
- hsa-miR-4723-5p
- hsa-miR-4729
- hsa-miR-4731-5p
- hsa-miR-4748
- hsa-miR-4768-3p
- hsa-miR-497-5p
- hsa-miR-5001-5p
- hsa-miR-5010-5p
- hsa-miR-5087
- hsa-miR-509-3-5p
- hsa-miR-509-5p
- hsa-miR-5100
- hsa-miR-5591-3p
- hsa-miR-5696
- hsa-miR-5698
- hsa-miR-5703
- hsa-miR-5787
- hsa-miR-579-3p
- hsa-miR-583
- hsa-miR-586
- hsa-miR-598-3p
- hsa-miR-6085
- hsa-miR-6086
- hsa-miR-625-5p
- hsa-miR-637
- hsa-miR-648
- hsa-miR-6499-3p
- hsa-miR-6511a-5p
- hsa-miR-6516-5p
- hsa-miR-660-5p
- hsa-miR-664b-3p
- hsa-miR-6793-3p
- hsa-miR-6814-5p
- hsa-miR-6825-5p
- hsa-miR-6838-5p
- hsa-miR-6865-3p
- hsa-miR-6870-5p
- hsa-miR-7-5p
- hsa-miR-708-5p
- hsa-miR-7106-5p
- hsa-miR-7111-5p
- hsa-miR-7157-5p
- hsa-miR-762
- hsa-miR-765
- hsa-miR-873-5p

microRNA set: membrane depolarization during action potential (GO:0086010)
